# KDM5B (lysine demethylase 5B)

Organism: Homo sapiens
Source: ChEA3 tissue library, all tissues
Content: genes co-expressed with the factor in samples of this tissue

Co-expressed genes (300):
ACVR2B RBFOX2 RNF139 ARMH4 GGT2P MYEF2 RP11-393I2.2 AFTPH FNBP1L RP13-1056D16.2 NREP CRMP1 RP1-27O5.3 CD24 BRPF1 PIK3R3 MAGED4B MYH10 TUBB3 ZNF462 TMPRSS11GP HDAC2 TET1 HSBP1 NUP160
KDM1A TUBB2B RCN2 FZD3 NIPSNAP1 CEP170 MAGI1 PCDHB2 ADGRA3 RCOR2 TUBA1A ROBO1 FANCG MLLT11 MAP2 NLN SPO11 LRRN1 ATP11C TRIM27 DCC WSB1 VANGL2 MAP2K6 TMPRSS11CP
DPYSL5 SALL2 ZWILCH CDH2 DBN1 SYCP1 ENAH CHD7 QSER1 PTPRS TIA1 SOX11 ATF7IP NONO SPATA22 LRCH2 AC004381.6 SP8 TRIM71 HOXD1 RAD51AP2 IL17RD IGF2BP3 MACROH2A2 CXADR
ADGRL2 ZBTB17 ATAT1 NINL TNKS HNRNPA1 MAPK6 AFDN HSF2 ZNF135 KLC1 POT1 HACD3 PGAP1 CKAP5 CAPRIN1 SHCBP1L DCAF13P3 ZNF532 SMC1B PNISR KIAA0408 GTF3C2 GREB1L TUBB
SQLE PUM1 SEMA6A HNRNPDL GTF2I DISP3 CBX5 KLHL7 JPT1 CTNNA2 GOLGA2P2Y LIN28A TMEFF1 DCHS1 CSMD3 WDR47 MEX3C IGF2BP2 LIN28B HSDL1 SLC25A36 SNRPGP14 NOL4L DPYSL4 TENM3
EXOC5 CCDC88A GSTA4 IGF2BP1 DCAF13P1 RP11-12A20.4 PHF6 G3BP2 PSMD10 WASF1 SMARCC1 FAM110B DPYSL3 EIF4G2 RBSN TAGLN3 EPHA4 BCL9 KIDINS220 JARID2 TRO UBXN7 DDX4 RO60 PTPN13
RUFY3 TTC3 YWHAQ ATXN7L3B ZNF254 IGSF3 PHF21B PTPRG MAJIN ANKRD50 MAP1B XPR1 UBE2E3 CASK ST8SIA2 PCBP4 NKTR STK31 USP22 PHC1 BUB1 RP11-506H20.2 ZNF281 SPIN1 MSANTD3-TMEFF1
LCORL PLEKHA8 HNRNPH3 APBB2 RP11-349G13.1 FXR1 SMARCA5 ARMCX4 INA IFT81 TEX13D ZNF18 FUBP1 SERTAD4 GDAP1 ZKSCAN1 PFN2 MYT1 TRIM24 TRIM46 ARID3B CBX2 TCAF1 MARCKSL1 G2E3
ADD2 PCM1 PRMT9 MAGED1 ELAVL4 NF1 FBXO21 IGFBPL1 MATR3 RBM6 MIB1 TOP2B AKIRIN1 MAGED4 DCAF4L1 MPP3 LPAR2 TEAD2 CNTNAP2 PRKCI KDM4A GNG2 HMGN1 ADAMTS7 ZC3H13
UBE3A LINC00265-2P SMARCAD1 ELAVL2 WNK3 OGA PHIP TRIM36 AFF4 DRAXIN ZNF778 ZNF714 CRACD RBM5 MORF4L2 CHD4 USP9X PRDM14 COL4A5 SECISBP2 HMGB3 MEIS3 NT5C3B ARL5B ZNF738
PTK2 HSP90AB1 CLHC1 TRAPPC11 STOX2 C14orf132 ALKAL1 NEO1 EHMT2 ZFHX4 CBX1 TPGS2 RFX3 LRP6 CACHD1 CELSR3 TENM4 PLCH1 ZNF608 YTHDF2 STRAP XPO1 DNMT3B LGR4 TLE1
DDX42 SINHCAF ZNF260 AC118758.1 PANK3 ZDHHC17 KASH5 RP11-182J1.14 SRGAP3 KALRN YBX2 TUBB2A SP9 SYCP3 PRDM12 CAND1 UBR5 BMPR1A PODXL MED19 MTR PCDHA11 RABEP1 ADNP2 CCNJ
